Organism: Homo sapiens
Source: ChEA3 tissue library, ovary
Content: genes co-expressed with the factor in samples of this tissue

Co-expressed genes (300):
CER1, GET1P1, VAT1L, LIN28A, TUBB2B, HES3, RP11-486M3.3, PMEL, OTX2, VRTN, WNT8A, TUBB2A, WNT10B, PRTG, RP11-241F15.9, ZIC2, SPSB4, COL2A1, GHRH, EDNRB, RP11-318G8.1, FGFBP3, RP11-132A1.6, RP11-640N20.9, RP1-302G2.5,
MLN, TAC3, GBX2, RP11-29O6.2, RP11-83M16.4, SLC2A3, PAMR1, CNTNAP2, ZSCAN10, NMNAT1P3, ART5, TEX13B, TCEAL7, WNT1, NR6A1, GIP, GLIPR1L1, RP11-119H12.3, SOX21, TAGLN3, NKX1-2, TRIM71, PFKFB4, NES, KRTAP13-4,
MVD, RPL3P13, GABBR1, CST11, GYG2, LHX2, CLYBL, XKR8, RP11-168A11.4, DRAXIN, SOX2, EXOC3L1, RP11-712C19.1, CDX1, VN1R46P, EEF1A1P41, RPL39P38, TRAPPC13P1, TRAJ49, SBK2, XPNPEP1, AC090774.2, SLC7A3, RP11-585F1.8, RP11-303G3.6,
H2BW1, SLC35F1, MUSTN1, ERICH2, RAC3, RBPMS, HAUS4, ARID3B, OLIG3, RP11-281J9.1, RAB28P4, DBX1, RP11-586D5.3, CTD-2007H13.1, RP4-798A17.5, RPS3AP6, EPO, ASMTL, TPT1P7, GDPD2, RP11-732A19.1, RPL21P126, RP11-216P16.6, SNX18P8, SP5,
NPM1P17, FDPSP6, AMELY, RP11-416H1.1, RP4-669L17.8, SALL1, SEMA6A, DEFB134, MAD2L2, VCX3A, GALR3, LARP7, DACT1, PIM1, PODXL, C8orf58, FDFT1, RP11-302K17.3, CLDN6, RP11-591L14.1, SNRPN, AC104306.4, RP11-533K9.3, ARHGEF25, MMS19,
RP11-565J7.1, SLC26A6, RPL23AP28, NPIPB11, SOX3, FSD1, PUDP, RP11-284H12.1, PDLIM7, AC018641.7, CTNNBIP1, FTH1P14, RP11-175E9.2, VCX, CTB-88F18.3, RP11-69M1.1, CFDP1, CYCSP42, VCX2, ZNF581, RMI2, TTYH1, XXBAC-B476C20.10, AC007881.4, RP1-199H16.6,
PRDM14, RP11-435I10.3, NKX6-1, RP11-344N17.6, AC087163.3, ATP1B3P1, DNMT3B, TUBB2BP1, LARGE1, BACC1, ADM, AC012314.1, AC012314.2, AC012314.3, AC012314.4, AC012314.5, AC012314.6, RPL21P38, RPS12P21, RP11-11L12.2, KLHDC3, RPLP0, MMP23A, RP11-250H24.2, COPG2,
RSL24D1P11, FKBP1B, RP11-227H15.7, CTB-50L17.10, BLMH, RP3-477M7.6, CRABP1, CSRP2, RP11-672A2.7, RND2, HDAC3, ERG28, RP11-489M13.2, RPS3AP23, CIB2, FIGNL2, LTA4H, RP11-744K17.3, MYL6B, RP11-325O24.1, RP11-340I6.4, JPH4, RPL19P13, GAP43, AC073325.2,
MTFP1, RPLP1, CNN2, NOP53, APBB1, FRAT2, RP11-432M8.13, RP11-295H24.3, SALL4, BEND5, RP11-34P13.15, GLOD4, CERS1, SAP18P1, AGPAT4, AC009477.7, RP11-568J23.7, SLC29A1, PIH1D1, AC017080.1, CTD-2312P21.1, SFRP2, GGT7, RP1-300I2.2, RP11-277E18.2,
LL0XNC01-240C2.1, AC016727.3, COX7A2P1, ADAM23, LPAR2, RP11-392E22.5, SLC2A1, RP11-161H23.8, AF038458.4, RP11-753E22.3, MDK, ARHGEF4, CDRT4, NT5C3B, RPL13A, SUMO2P5, RP11-155G14.5, NRBP1, SLC75A1, RPL9P2, CDC34, RPS23P10, RPL23AP4, PAQR6, RPL31P35,
HDAC5, SALL2, NASP, RP4-738P11.4, CTC-224D3.1, RP11-54O7.10, VCX3B, RP11-203I16.7, SLC25A1, HES5, PAX3, COL26A1, AC092933.3, PKDCC, ABC13-48559800H2.2, FZD7, RP5-984P4.1, RP11-542E6.3, JAM3, ENPP7P11, RP11-434D2.10, LUC7L, TSPAN18, RBPMS2, PMF1,
SLC22A31, CDK5RAP3, CA11, OAZ2, KARS1P2, MTND4LP1, RPL35AP3, HMGN2P15, TMSB15A, SOST, RP11-676B18.2, FLOT2, TRAJ32, KPTN, ANKZF1, AC004556.1, GPR61, REEP2, BCL2L12, EFNB3, AC007875.2, MCHR1, POLDIP3, AVP, PLEKHJ1

Transcription factor: POU5F1 (POU class 5 homeobox 1)
